GO term: recycling endosome to Golgi transport
Species: Macaca mulatta
Database: Gene Ontology annotations
Description: The directed movement of substances from recycling endosomes to the Golgi.
Identifier: GO:0071955
Parent terms: is a retrograde transport, endosome to Golgi; is a Golgi vesicle transport
Aspect: biological process
Evidence codes: IBA biological aspect of ancestor; IEA electronic annotation

Genes annotated directly (2):
- GCC2 (GRIP and coiled-coil domain containing 2): involved in, IBA; IEA
- TBC1D14 (TBC1 domain family member 14): involved in, IEA
